Organism: Danio rerio
Source: FishEnrichr library GO Biological Process 2018
Set type: genes annotated to a Gene Ontology biological process

Genes (17):
tlr20, tlr1, mapkapk3, tlr3, tlr4bb, tlr19.1, mapkapk2b, tlr8a, mapkapk2a, tlr18, tlr21, irak1, tlr2, tlr4ba, tlr4al, tlr9, irak3

Set: pattern recognition receptor signaling pathway (GO:0002221)
